Organism: Homo sapiens
Source: Harmonizome dataset CORUM Protein Complexes
Set type: protein complex
Association: protein-protein complex associations from curated complexes
Measurement: association by literature curation

Genes (8):
- CUL1 (cullin 1)
- CDK2 (cyclin dependent kinase 2)
- SKP2 (S-phase kinase associated protein 2)
- CDKN1B (cyclin dependent kinase inhibitor 1B)
- CKS1B (CDC28 protein kinase regulatory subunit 1B)
- CCNE1 (cyclin E1)
- RBX1 (ring-box 1)
- SKP1 (S-phase kinase associated protein 1)

Gene list: p27-cyclinE-Cdk2 - Ubiquitin E3 ligase (SKP1A, SKP2, CUL1, CKS1B, RBX1) complex
Link: http://mips.helmholtz-muenchen.de/genre/proj/corum/complexdetails.html?id=3015
